# histone reader activity (GO:0140566)

Organism: Rattus norvegicus
Source: miEAA, GO Annotations indirect mature

microRNAs (1):
- rno-miR-9a-5p
